Organism: Xenopus tropicalis
Source: Alliance of Genome Resources disease annotations
Evidence codes: IEA electronic annotation

Associated genes (3):
- ccl4 (C-C motif chemokine ligand 4): marker via orthology, IEA based on CCL4 (Hsa)
- LOC105946710 (C-C motif chemokine 4 homolog): marker via orthology, IEA based on CCL4 (Hsa)
- tlr9 (toll like receptor 9): marker via orthology, IEA based on Tlr9 (Rno)

Disease: mastitis
A breast disease characterized by painful infection of the breast tissue.
Identifier: DOID:10690
Synonyms: breast inflammation; inflammatory breast disease; inflammatory disease of breast
Parent terms: is a breast disease; is a Puerperal Disorders
